GO term: regulation of single-species biofilm formation on inanimate substrate
Species: Nakaseomyces glabratus CBS 138
Database: Gene Ontology annotations
Description: Any process that modulates the frequency, rate or extent of single-species biofilm formation on inanimate substrate.
Identifier: GO:1900231
Parent terms: is a regulation of single-species biofilm formation
Regulates: regulates single-species biofilm formation on inanimate substrate
Aspect: biological process
Evidence codes: IMP mutant phenotype

Genes annotated directly (5):
- TEC1 (Tec1p): acts upstream of or within, IMP PMID:34285314
- CST6 (Cst6p): acts upstream of or within, IMP PMID:22426249
- SNF2 (SWI/SNF catalytic subunit SNF2): acts upstream of or within, IMP PMID:22426249
- SNF6 (Snf6p): acts upstream of or within, IMP PMID:22426249
- EFG1 (Efg1p): acts upstream of or within, IMP PMID:34285314
